regulation of toll-like receptor 6 signaling pathway
Rattus norvegicus, Gene Ontology annotations

Any process that modulates the frequency, rate, or extent of toll-like receptor 6 signaling pathway.

Identifier: GO:0034151
Synonyms: regulation of TLR6 signaling pathway; regulation of toll-like receptor 6 signalling pathway
Parent terms: is a regulation of pattern recognition receptor signaling pathway
Regulates: regulates toll-like receptor 6 signaling pathway
Child terms with annotated genes: negative regulation of toll-like receptor 6 signaling pathway (1)
Aspect: biological process
Evidence codes: ISO sequence orthology

Genes annotated directly (1):
- Trem2 (triggering receptor expressed on myeloid cells 2): involved in, ISO

Further genes annotated to more specific terms (1):
- Mir210 (microRNA 210)
